# developmental and epileptic encephalopathy 33

Organism: Drosophila melanogaster
Source: Alliance of Genome Resources disease annotations
Evidence codes: IEA electronic annotation

A developmental and epileptic encephalopathy characterized by onset in the first months of life of seizures and severe global developmental delay with impaired intellectual development and poor or absent speech that has material basis in heterozygous mutation in the EEF1A2 gene on chromosome 20q13.

Associated genes (2):
- eEF1alpha1 (eukaryotic translation elongation factor 1 alpha 1): implicated via orthology, IEA based on EEF1A2 (Hsa), TEF1 (Sce), TEF2 (Sce)
- eEF1alpha2 (eukaryotic translation elongation factor 1 alpha 2): implicated via orthology, IEA based on EEF1A2 (Hsa), TEF1 (Sce), TEF2 (Sce)

Identifier: DOID:0080463
Synonyms: DEE33; early infantile epileptic encephalopathy 33; EIEE33
Parent terms: is a early infantile epileptic encephalopathy; is a autosomal dominant disease; is a developmental and epileptic encephalopathy
